Factor: WDR5 (WD repeat domain 5) (part 4 of 5)
Species: Homo sapiens
Database: GTRD 20.06
Method: at least one ChIP-seq meta-cluster of the factor in the promoter, -1000 to +100 bp from the transcription start site

Bound genes, continued:
CAMK2G, RNF19B, ENSG00000260729, TBC1D17, SP2, NBPF25P, NR1D2, TBX10, ZNF286A, PSRC1, TMEM129, ENSG00000272523, RAB40C, RHNO1, MEA1, N4BP1, GATA6-AS1, ABHD16A, PFKL, CAPZA2, ISY1, MRPL13, SOX12, AK4, IGLV11-55,
ACTG1P25, ATAD5, TAF10, NKPD1, TSLIG3B, SSH1, BRCA2, RSAD1, ZNF433-AS1, TPR, HTT, PKN2, ALYREF, TOP1, RPL36, POMGNT2, AC068831.6, SLC6A11, NRIP1, SLC25A44, ALG5, IRF6, TRIM4, GNPAT, MCPH1,
E2F5, USP38-DT, ISOC2, BAG3, ENSG00000206145, MT-TE, RYR3, DDX18, RPS21-DT, AC005355.1, PIK3CD, RNF8, SLC29A2, TMEM121, ID2, ANXA5, AP000347.2, RRS1-DT, PELI1, TESK2, MAHAC, FIBP, FBXL16, ENSG00000226853, SLC22A5,
TCAF1, ZNF670, CPSF2, BISPR, ENSG00000144455, SURF4, GTSE1-DT, SIRT1, ENSG00000271853, SRSF7, DLD, EMC10, BORCS7, AC022081.1, SPATC1L, HENMT1, ZNF384, VARS2, AMACR, ZNF785, ETV3, PHF1, CPNE4, ANGPTL6, PPP2R5A,
ZCCHC24, RNPEP, KBTBD11-OT1, ADGRL1, ENSG00000249141, AC090360.1, SMIM1, VAMP8, ENSG00000254594, MDH1, GARRE1, UBE2E3, NGRN, MRPL58, ENSG00000214796, FAM174A, FMC1-LUC7L2, TAF3, TM4SF19-AS1, MIR3155B, CRTC3-AS1, SSR4P1, BAIAP2L1, DENND4A, NCOA3,
AQP5, GNA13, CLCC1, MRPS14, PALB2, BLTP3B, ENSG00000230091, MBD2, RAP1GAP, MTERF4, LCMT1-AS1, FBXO15, HAFML, PPP1R10, MCUB, ATP11B, PAK5, NDUFAF5, STK4, TMEM184A, SNTB1, EFL1, TAPT1, BET1L, ENSG00000267322,
CDH15, AC106799.1, ACAD10, AFTPH, CD101-AS1, ERCC6L, PLSCR3, ZNF768, ENSG00000276302, CCDC106, ENSG00000267751, MRPS7, AL357314.1, ALDH18A1, LMO4, MSL1, SLC38A2-AS1, LIN7B, PTK2, ZEB2-AS1, AL138966.2, TAF1C, SGK1, PLCB4, ENSG00000215447,
CFAP52, ARID3A, SERINC2, SPNS1, AC092143.2, TMTC3, WHR1, SBNO2, FOXK2, NARF-AS2, BFSP1, OSBPL8, ADAMTS14, METTL14-DT, KIF20A, ANTXR2, BUD13-DT, WDR53, RNF149, COPS4, ENSG00000234678, AP001160.3, ZNF56P, NUBP2, C7orf25,
MYH14, DAAM1, EIF4H, JUND, LINC02048, EHMT1, ZFAND5, ALG12, GAR1, TRIQK, SERPINI1, MIR4519, PLEKHM3, THAP12, FCHSD2, OS9, PDXP, PSME3IP1, RFX1, LYSMD4, ZYX, HMGN1P33, ATP6V1G1, SEZ6L2, BAMBI,
UBAC1, USP40, MGP, MAN2A1, TSHZ1, TIPE1, GLRX5, ZSCAN5A, NFIA-AS2, RASD2, PUM2, RASSF8-AS1, SNX15, THAP11, MIR5188, MCC, ENSG00000119812, SNIP1, AC012313.9, TDRKH, PAX9, SYK, TACC1, MRPL21, B9D2,
SEPTIN2, DLG1-AS1, FKBP14, VASH2, HDAC11-AS1, ENSG00000283234, GNB5, ENSG00000279140, ENSG00000279114, MFF, ASS1, Z99943.1, ARHGEF1, RB1, NUDT19, AC080013.5, ERMARD, GLYATL1, LINC02525, UNC93B1, MYO1E, RNVU1-26, HEXIM1, TBC1D24, TUBA8,
ENSG00000254333, MIR5696, ENSG00000283563, HSPB6, SRSF8, AC067751.1, TMEM175, PGK1, OVOS2P, PHF13, MLF1-DT, ELAVL2, NPC2, ADNP2, AGA, ENSG00000213160, SNORA25B, LAS1L, DHX30, IL23A, MT-TF, EMC7, IFT20, ODF2, ADAD1P2,
C19orf48P, MAN1A2, ARFGEF3, CUTA, LDHB, DEGS1, AP2S1, ENSG00000277108, MATR3, ENSG00000205794, MRPS9-AS2, RAB23, CLUH, NAXE, UBXN11, TEDC2, SLC25A39, ENSG00000271538, DDB2, INTS8, FAM220A, LINC02851, ZNF695, PITRM1, ZNF254,
RFX2, CCDC169-SOHLH2, MEAF6, MKRN1, MICB, SLC25A53, NFATC3, LINC02166, TXNDC15, AHSA2P, BTBD10, ENSG00000181135, ENSG00000249773, SETD1A, CA12, SMARCAD1-DT, RGL1, PPP2R5E, ENSG00000244300, RSF1, MRPL14, SAP30L-AS1, PCK1, ZMPSTE24, FLII,
ZNF189, HAPSTR1, NMNAT3, PARVG, EGR1, ATP6V1D, RN7SL258P, MTERF1, CCDC8, ENSG00000215199, LRRC61, SLC43A3, SLC9B2, ULK1, BPGM, HNRNPA0, TIGD4, DDB1, ENSG00000242337, FARP2, DPF3, CAV2, CSRP1, VEZT, P3H2,
CDCA3, CNIH4, ZC3H3, AC144450.1, NAA60, CSNK2A2, CRTC2, ZNF180, TMEM91, ENSG00000175170, KIF3B, MMEL1, DBP, ENSG00000250515, LIG1, MIR4482, MRPL24, ENSG00000278513, ENSG00000188280, ENSG00000256100, BAG4, AC008635.1, PLSCR2, SYCE3, ARL2-SNX15,
IMMP2L, ENSG00000273674, VPS45, ALG10B, ENSG00000258777, ANKRD36C, AC008676.1, AC004895.1, CCDC121, CEP152, ENSG00000253874, ZNF263, NDUFA2, BCL10, LMO2, ENSG00000267334, CYB5R5, HADHA, PNISR, GANAB, ANKRD49, PPFIA4, ENSG00000236686, CC2D2B, AC007448.3,
SLC35B4, PSME3, OGT, ALDH1B1, TRIT1, GAREM2, LTA4H, SUGT1P1, LDLRAP1, LHPP, ADCY7, ALKBH3-AS1, PSMA2, SAMD15, GPSM3, CCDC61, ARHGAP27P1-BPTFP1-KPNA2P3, AC246785.3, PRDX2, MIR34AHG, MAVS, AP001437.1, COLEC11, FBXO11, MRPL20,
NACAP8, LAMTOR5, AC015802.4, ENSG00000203709, DYNC2LI1, NCBP3, ALOX12, ENSG00000261029, OCEL1, ASB16-AS1, STIMATE-MUSTN1, HEATR3, AP000547.3, APBA1, ENSG00000267905, MYEOV, ENSG00000214560, PIF1, KDM2B, PIP4P1, AL356441.1, ABHD1, VSIG10, TADA2A, ARSD,
MTOR, RGS12, MIR4999, FMR1, OTOP2, JMJD6, AKAP17A, TCEA1, BZW1, CD8A, TFAM, MED15, ZNF419, MBLAC1, ENSG00000269082, STAU2, PSCA, AGPS, RN7SL494P, RPL32P27, MRPS35, VCP, AC010325.2, PSMB8-AS1, KCTD10,
G3BP2, AC023051.1, UGGT1, SUPT16H, LINC01347, MIR4716, TSC22D1-AS1, AC021188.1, SLC20A1, FOXK1, ENSG00000200084, COQ10A, DSP-AS1, ZSCAN9, LINC02749, MORC2, ENSG00000273015, CHMP4A, TRBJ1-2, C8orf58, MED22, ENSG00000255823, ABHD14A, PRADC1, KAT2B,
ENSG00000260927, ENSG00000247199, AL357033.3, ENSG00000142539, NACC2, CIAPIN1, ATP5MF, RHBDL2, MUC13, RPL3, RNF39, OAS3, CNPY4, NME6, INTS2, MPV17L, TRAPPC6A, ABCG2, ABRAXAS2, RBM17, ZNF599, UMAD1, HSPA4, PCNX1, CREBZF,
ZBTB38, NOVA1-DT, KLHL7, ENSG00000182621, RBM15B, SNX32, CP, SLC25A37, OR8H2, C14orf119, ARMC9, ENSG00000263934, C20orf96, TOX4, B3GAT3, AC005586.2, HECTD1, STK36, RBM33-DT, ZNF35, MINDY4, MIR210, CELSR3, ENSG00000277511, SUCLG2-DT,
SCLY, PISD, NT5M, ING1, SKA1, LBR, CASP9, CCDC93, RASSF7, HOXA9, DAG1, PADI2, YJU2B, NDUFAB1, HIPK3, ZNF146, AFF4-DT, MIR30A, CD63-AS1, TMEM170A, IZUMO4, INTS6-AS1, RNF157, ATF4, EP300-AS1,
AC027277.2, AC127496.5, ADGRG1, MLF1, USP12, ENSG00000266036, PPAT, CRLF3, CATSPERD, CBX7, SNHG7, CHD1L, NGLY1, ZRANB3, NIP7, PPP1R42, DRG1, ENSG00000279036, U2SURP, AC018653.3, TRAPPC3, USP48, CDK2AP1, PAN2, POGLUT2,
TUBA4A, ENSG00000267395, COL16A1, FERRY3, ARRDC1-AS1, DDX11-AS1, ZNF891, POLR2D, GASK1B, ENSG00000267140, HECTD4, CPD, NIPBL, HCRTR1, C1orf141, LOC105378289, KIAA0930, ENO3, ELAPOR2, SLC35G1, DESI2, TXNRD1, SFI1, GRN, GCN1,
PRR23B, C9orf43, WDR18, FUT8, GTF2A1, SELENOOLP, MED18, CBX2, IFT80, METTL3, RNU4-1, YARS1, ENSG00000255507, GPR157, LINC01686, RPN2, SVIL-AS1, COXFA4, RNF130, MIR574, SMC1B, HSD17B3, UBE3A, REEP6, ATP6V0A2,
RNGTT, IL15RA, MIR378A, TUFM, LARS2, PDXP-DT, TK2, ZDHHC12, GPR155, PPIB, MIR933, RPL37A-DT, RWDD4, KANK1, ATP6AP2, AC022784.3, SLC25A4, EEF1AKMT1, TBPL2, ENSG00000267952, ZNF24, ATXN1L, RPS19BP1, MBTPS2, CCNI,
NFIX, AGPAT1, MNT, ENSG00000262660, CAGE1, OLA1, CHID1, NOL11, RBMX, LNPK, AFG1L, SH3BP4, SMYD5, PSMD5, MAP2K3, PPP2R3C, RXFP4, ENSG00000236519, ENSG00000281311, C12orf60, RAB33B-AS1, ATP5F1A, ZNF267, OTUB2, LAMB3,
TMEM182, INIP, LIN54, LOC124905119, FLJ30679, TTC23L, SEC1P, PIAS2, L3HYPDH, LINC00355, PYURF, ENSG00000272145, CHCHD2, RNU6ATAC, VPS26B, ATAD2B, MEN1, LOC124902453, EOMES, DYNLT2, ZNF772, PLEC, ENSG00000248161, THOC6, VTI1A,
C19orf12, API5, PEX11G, MT-TR, PMF1-BGLAP, ENSG00000229582, ENSG00000268889, TBC1D16, NETO2, AGFG2, ZBTB7A, VPS13C, DLST, STARD10, ZHX1-C8orf76, MAN1B1-DT, MIR6813, DIP2C, SPOPL, OSGIN1, SCFD1, SLC7A6, ENSG00000259088, LENG8-AS1, AMDHD2,
CNPPD1, POGLUT1, COPS3, KCNJ2, ZFP3, CPSF4, NUP107, E2F1, PRKCD, AC008406.3, PPIE, ATXN10, TKTL1, AC040977.1, SF3A3, HMGN4, ENSG00000279259, SCARNA2, VEGFC, QTRT1, ENTPD8, RNY1, SLC35F5, HSPA1B, G6PC3,
CRNKL1, EAF2, RMP64, POLR2B, NBPF11, MAPK8, LINC01446, C2orf92, PIN1-DT, TIMM17B, ATXN7L2, PEA15, ATIC, MAX, COG5, NSMCE1-DT, AC017104.1, ZBTB10, MED7, SYNE2, ENSG00000233529, GALT, CTBP1-DT, MTMR12, JOSD2,
ABHD14A-ACY1, NDUFV2-AS1, POM121, PTPRS, ADI1, ENSG00000176933, AC114956.1, ENTPD2, IQGAP2, PAPSS1, ENSG00000112541, MAPK1IP1L, LINC01535, MPV17, MIR3197, AP003419.2, GNL2, ZFP91, NFIC, TMC6, ANKRD11-AS2, PRR7, SOS1, DHX57, ENSG00000283186,
DNAJC27-AS1, RPE, SH3KBP1, MIR320A, TRIM46, RAD9A, SWI5, AEBP2, KMT2D, ZNF318, AC112907.1, PCAT19, DRC4, ENSG00000238058, MRPL42, PHPT1, UCP2, MAF, DHX36, NAA30, TRMT1L, DNAJC21, FBXL5, EXD2, SNORD49A,
SGPL1, MT-ND1, FRMD6-AS1, FTH1, ENSG00000220347, ZKSCAN2-DT, KLRK1, NCALD, ENSG00000188185, PITPNA, PHF3, ZKSCAN5, ZGPAT, NHP2, ATP1A1, ENSG00000255234, LRRC14, LOC101927993, GOLT1B, SLC38A2, RNF4, CELSR2, ENSG00000240050, ENSG00000226553, ANKRD34A,
TMEM43, CPT2, ACVR1, FAM81A, PPP1R13B, DENND4C, ENSG00000273179, AC099811.5, ENSG00000140650, ATP8B5P, CHMP1A, LEKR1, AP5Z1, LOC105369885, RFXANK, SPATA2L, RAB27A, SCIRT, HERPUD2, CSGALNACT1, SLC35B2, EXOC7, RELCH, ENTREP3, UQCRB,
WIPI2, GCC1, ATAD2, FAM89A, RBCK1, AC104534.1, FAM222A, AC079801.1, PAAF1, SUPT20H, SEC16A, TJP3, CYB561D1, RPTOR, GTF2H3, RALGDS, ZMIZ2, AC091212.1, DHPS, CLN6, AC103808.3, CDC42BPA, IFRD1, AHCYL2, CSNK2A1,
AL121890.5, BUB3, ENSG00000280326, DLG4, ENSG00000100101, VASN, INTS3, CKB, DNMBP, ENSG00000277782, RPP38, SEC14L2, TYW3, AGBL4, MICOS13, RASD1, HRCT1, DOP1B, NDUFC1, OSTF1, TFIP11, NR2C2, CCDC157, R3HDM2, PINK1,
EIF4G3, FKBP2, PLAGL1, ANAPC15, RBM22, PSENEN, STRBP, STX1B, ENSG00000233246, AC117383.1, UFD1-AS1, ENSG00000279183, ACTA1, ITPRIP, LRFN4, NEK3, PIP5K1A, DDX39B, ENSG00000226808, CSKMT, SLC9A1, ABT1, AC008825.1, PSMG2, LMX1B-DT,
MTHFD2L, MIR3613, NUDT22, ASTN2, RIF1, FYCO1, AIG1, EBLN3P, MAJIN, FAM199X, TOMM40L, LOC100128770, AC022201.2, COQ4, GINS1, INTS14, CDKL1, GSTM4, MAP3K11, AL645608.1, GATC, SRM, TBCA, NABP1, ZNF215,
FGF20, TIMM10, RAB14, SDK1, KDM5C, HDX, AC016738.1, FAHD1, C11orf58, TUBB4B, GPR160, LNC-LBCS, ZNF654, RAD9B, NELFE, ENSG00000227540, ENSG00000261575, SUSD5, MNMIP1, ARFGAP3, AC009133.4, ENSG00000280530, CCDC59, EZH1, MIR3646,
ENSG00000267173, TDG, CD63, MORF4L1, IGLV1-40, METTL18, TUBA1B, AC137590.2, RAB1A, RAD50, ENSG00000227438, SH2D3A, MYL12B, TSC22D3, SNORA68B, RAB3GAP1, ZNF783, ZPR1, FLOT2, RAD1, PHIP, APIP, RPN1, MSX1, ZSWIM8-AS1,
SLC36A4, CNOT8, GAS2L3, MIR1272, AC100835.1, ATP6V1F, NDUFAF7, TBX2, SPATA24, SLIT3, ZBTB9, HTR7P1, COBLL1, CLDN1, AGL, ENSG00000231770, ENSG00000254762, SH3GLB1, AP000769.2, MICU1, SWSAP1, PTP4A1, LOC107986768, TEN1-CDK3, LINC00898,
HEBP2, ATF6B, CERT1, SNX31, TNRC6C, EPHX3, ARHGAP24, PLEKHA8P1, ENSG00000260219, AP005273.1, MIR4308, ENSG00000271991, ADGRA3, ZNF202, LZTR1, ZWINT, RETREG3, TRIM23, ENSG00000237631, MNX1, MED29, TADA2B, HFE, ARAF, CAMK2B,
PTBP2, GPN3, FBXO44, PCOLCE, TAPBP, REV3L, GEMIN7, TPRG1L, KBTBD6-DT, KMT5B, NEMF, ENSG00000229388, ENSG00000272195, DTNBP1, Z93241.1, SNHG1, ATP6V1E1, SELENOK, MTUS1-DT, ENSG00000228265, SLC25A10, SQSTM1, S100A11, CRTC1, SMC3,
VPS29, FBXO7, CLDN6, TMED4, TCFL5, EFNA3, SUCLG1, TNIK, H2BC26, RPL17, ACTR6, ENSG00000254286, RNU4-2, KIFAP3, UBE2E2-DT, GNS, ENSG00000234556, LEF1-AS1, STX16, SPATA13, ZNF280B, ARHGEF19, ENSG00000260735, ZNF273, C16orf46,
PLK2, THAP9-AS1, AC103952.1, ADGRB3, PCDHGC3, ZNF622, GET1, REPS1, HABP4, CCNH, TMEM115, AC002470.1, ATP5MG, EPM2A-DT, AC245052.1, ENSG00000158169, PTMA, PRUNE2, PAK4, USF2, ENSG00000237307, KMT2A, AC092944.1, BHLHE40, C10orf88B,
ENSG00000258082, PCSK5, CARD19, UPP2, ENSG00000230555, GGACT, NAE1, ZFP14, CTC1, RABGEF1, ZC2HC1C, AMDHD1, ARHGAP32, FNIP1, FAM219B, MUC12, IL17RA, CCDC150, ENSG00000273217, POU2F3, ATP2C2, DPY19L1, BMPR1B, ARMCX5, NAIF1,
NDUFAF1, TNPO2, ENSG00000255136, IKZF5, ZMYND8, TXN, LINC03015, CIT, CHMP7, SH3BGRL2, CROT, G3BP1, ABCF1, RPL7, HIPK2, RO60, TRMT44, RPS20, ENSG00000254557, SMC2, KCTD2, CBR3-AS1, CEP19, NDUFC2-KCTD14, APRT,
GTF2F1, NUP214, BOLA3-DT, CYP46A1, RPS8, SEM1, SLC35A4, FMO5, KRT80, SLC22A15, SLC66A1, LOC100533643, THAP7-AS1, C3orf52, ZNF778-DT, ZNF71, CIDEB, BAP1, ENSG00000269139, PRKAB1-AS1, LOC124904695, NME2, LOC124903257, BAZ1A, UTP6,
ENSG00000263809, SLC3A2, CTDP1-DT, RBM25, RNVU1-21, CENPU, LOC107984643, PHC3, SLC60A2-DT, NDUFA6-DT, MIR5787, CTSO, REV1, ERP29, CSRNP2, DEK, CCZ1P1, LRRC40, PSMB7, TSTD1, NXPE3, ST6GALNAC6, AC009126.1, CNTD1, SDC4,
AL109945.1, MED13, MTRR, APC, UPF1, ENSG00000234076, FAS, LOC124900217, GLB1, CHD4, SLC16A10, ZNF574, GZF1, ZNF134, MSMO1, ANKRD42-DT, ZNF600, YWHAB, IRF2, RAB10, LINC02941, DYNLT2B, ZNF700, SRP14, ENSG00000238290,
ENSG00000224323, DMRTC2, MRPL49, ENSA, PMS2P3, ZIK1, RLN2, UBE2S, JADE3, TNFRSF10B-AS1, SRP9, ZSWIM7, OTUD7A, MLYCD, BCAR3, ACTMAP, FXR2, CHKB-CPT1B, YIPF1, hsa-mir-423, RWDD3, SLC25A21, MACC1, DAGLB, PTTG1IP,
COG2, RBM12B, HINT1, ENSG00000205361, POLD4, DEPDC4, ACTR1B, ENSG00000279570, ITGB1-DT, FOXJ3, VTRNA1-2, DOCK7-DT, MPHOSPH6, NFX1, NSD2, ENSG00000233483, FAM117B, FTO, COMMD3-BMI1, MR1, CCS, ATP2A3, H1-10, OR8U1, CCDC107,
AP003068.1, DENND6B, LINC00467, PGS1, NKX3-1, ZDHHC7, ABCB8, SPESP1, HELZ2, USE1, RPS6KA2, HLCS, CRTC3, CLDN16, H3C4, POGLUT3, DENND1B, SPART-AS1, RPS15P9, AC087289.4, R3HDM4, RPL21P42, PRMT5, NDFIP2-AS1, ZNF283,
GGN, ENSG00000242814, OTULINL, TMEM125, CLASRP, PIK3C3, LRPPRC, KANSL1, KYAT1, KCNK16, KDSR-DT, UBE2M, TMEM248, RNA5SP243, PAK1IP1, AGFG1, PLK4, MALL, TMCC1-DT, BZW1-AS1, PROCA1, SRI, PANK2, ZBTB20-AS4, HACD1,
TMEM135, MFF-DT, CTBP2, RP9P, RRS1, ENSG00000264538, CAPN12, AKT1S1, PRDM2, ENSG00000224786, ENSG00000235501, TMC8, TIMM10B, LINC00339, EEF2KMT, DNAJC8, MIR4783, DLEU2, YLPM1, ALKBH3, HSPA14, WDR75, CEP170B, GTPBP3, MED6,
FSD1L, TCTA, DUSP16, ENSG00000248121, OAZ1, PRRT1, HEY2-AS1, PDIA6, TTC28-AS1, MT-ND4L, PPP1R15A, SYF2, RAB3IP, IWS1, ENSG00000223653, FANCI, RASGRP2, ENSG00000235790, ENSG00000260285, TTF2, HLA-DMA, C15orf40, SHROOM1, ZNF655, HRH3,
TRIO, FADS2, MYC, GBE1, HMGXB4, ENSG00000183308, ARL2BP, ENSG00000226386, CCDC69, SIKE1, CHN2, RAB11FIP1, SART1, NACC1, PRDX6, TAOK2, TCIRG1, ARIH2, RABL2B, FHL1P1, AP000553.3, MPHOSPH8, ENSG00000250299, ATP6V1G2, KAT6B,
KLHL8, NASP, ZFP36, MTCH1, MRPL12, COPRS, C1orf50, ALDH7A1, ENSG00000244513, TRBD1, NEDD8, GRPEL2, BAHCC1, ESR2, FRAT2, AC016405.2, ENSG00000226773, PPFIA1, OR2B7P, INSIG1, ENSG00000255921, ENSG00000233008, AL138760.1, SPCS3, C11orf98,
ENSG00000255292, TIGD7, PACSIN2, MRPL57, H2AC12, VTN, PAX3, DDX19A, ZNF718, ANAPC16, ENSG00000283196, NADK, PAM, ENSG00000273270, TOMM22, MMADHC-DT, NELFCD, CHTOP, AP1S1, GOLGA4, UBE2T, ENSG00000240875, BCL7B, NNT, DICER1-AS1,
LIN52, PKN3, ENSG00000111850, SIRT2, BBS1, TRPM4, GSDMA, PPP4R1, AC019254.1, ARFGEF1, MIR3680-1, WRNIP1, STARD9, ENSG00000230641, ARPC3, EDF1, USP3-AS1, NUDT9, HSPA6, MYH9-DT, KMT2B, MAML3, ERO1B, RNF115, SLC41A2,
MRPL11, ENSG00000271192, BLTP3B-DT, MCM8, PDAP1, ANKRD54, FPGS, ANAPC5, HPS4, SIRAL2, ASAH1, HDHD2, EPN3, NSUN5P1, RHOF, ENSG00000206828, HNRNPA1, HCFC1R1, ENSG00000231525, KAT7, PHF7, CNPY3, AC145124.1, RPL22L1, MRM1,
OXR1, NCK1, YPEL3-DT, GSR, TLN2, TTC23, ARMC7, CHMP5, COPS7A, LYRM1, UBE2Q2P1, PPP3R1, TELO2, PLCG1, RPS2P32, SNAP23, TENM3, LINC01504, SLC35D4, SKIC2, ASXL1, C19orf73, AL731577.2, PNMT, APEH,
MRPL15, AC019131.1, ENSG00000259943, DSE, NFS1, MIR3913-1, SAFB, METTL2B, FHL2, ENSG00000279579, BBS5, LINC00658, CLPB, AC145285.6, ARL4C, AC007663.4, AKAP8, LOC93429, MRPL20-AS1, ALS2CL, PRDM6-AS1, PXT1, ENSG00000225506, PLAAT3, PARK7,
BUB1B, HS3ST1, PIK3IP1, RPS10P24, AP1G1, SDCBP2, PPP2R3B, RAP2B, ENSG00000245322, CCNG1, STOML1, ABHD17B, ITGA5, KMT5A, MOV10L1, CTNNBL1, ENSG00000257433, FBXL18, FAM120A, AC015912.3, C22orf39, VPS36, MEPCE, CEP20, THUMPD2,
NT5C3B, CCT7, BTG2, CALR, C1orf35, RAMAC, GRIK1-AS3, SERINC5, AC023509.3, ARPC4, DPCD, C14orf39, SPART, NPL, ENSG00000235944, KATNIP, GCNT4, SGMS1, ARV1, FUNDC2, OXSM, IVD, ENSG00000229625, ORAI1, MGAT4A,
CBX5, MIEF2, SLC25A42, LOC101928053, IQCB1, FRMD8, BOD1L1, DCPH1, CD207, ABCE1, CDIN1, DMTF1, QPCTL, INHBA, MPC2, CLTC, KMT5C, CHSY1, PTCH2, AL392172.1, SHKBP1, BCLAF1, DNAJC17, CEACAM20, ENSG00000283590,
TBC1D9B, SLC5A6, SAT2, ENSG00000273712, CLVS1, NME9, CRY2, TM4SF1-AS1, PROCR, ENSG00000279631, ABCF2, GABARAPL2, AC073508.3, ARL6IP4, VPS51, SYT5, SLX9, ENSG00000261067, RYK, LOC124902572, PSMB4, SLC25A24, DOCK4, SMIM12, FBXO46,
SLC35F6, ABRACL, AL138831.1, CAPN2, AGPAT5, MCM3AP-AS1, EDEM2, SPRED3, ENSG00000267740, TNS2, EPB41L5, PGAM5, ETNK1, OAZ2, POU2F1, CRIP2, PEF1, GVQW3, BSN, RUSC1, ENSG00000241907, AC025178.1, SMKR1, MYBL2, ZNF791,
LOC124903031, WDFY3-AS2, ACY1, TENT4A, RACK1, B4GALT1, STXBP2, CANT1, ACTR10, PRR14, FRS2, BCAP29, RCBTB1, AC011445.2, RPS6KB1, TMEM68, SON, LRRC71, INKA2-AS1, BAZ2B-AS1, ZBTB48, TMEM184C, ENSG00000237054, SOCS5, CAMK2N2,
AP000892.1, COQ8A, PUF60, ENSG00000258704, UVSSA, ZCCHC8, MAST1, SYNGR4, SIGLEC12, ENSG00000272772, PSMB6, ANKRD27, TMEM245, TBX6, BOD1, PPP2R1A, GARIN2, ELOVL3, ATG14, SNORD58B, IREB2, CLUHP3, GAS5, ENSG00000231441, SNAI2,
CYTH2, KDM5B, NFIB, NRAV, PHOSPHO2, H2AZ2, IL7, PIK3C2A, EVA1B, GSTP1, NBR2, CHRNA6, ST3GAL5, MRPS34, GALNT4, ENSG00000280440, PDLIM7, DCTN2, ACOX3, TOM1L2, ANKIB1, PHYKPL, DLAT, VAMP1, XRRA1,
RAMACL, FBXO24, DENND3, LINC02482, MSX2, RPL28, ENSG00000281571, FOXD3-AS1, H2BC11, ABTB2, VHL, ZNF583, DPH5, APBA3, NFKB2, NOS1AP, ORC3, ENSG00000262633, ZNF775, TMEM238, NF1P6, SNORA16A, IFRD2, ATG5, SATB2-AS1,
ZNF271P, AL391863.2, FOSB, JPT1, LINC02981, C22orf23, EXOSC7, RBM4, MTIF3, ATP6V0A1, CHRNA5, ZNF789, CTDSP2, NRDE2, MYO9B, ENSG00000224311, LIPT2, AC107294.3, PTGR3, RNU6-563P, ENSG00000144785, NOP16, CFAP298-TCP10L, MITF, GPR137C,
ZBTB4, ZBTB5, ENSG00000279048, FSTL3, NMT1, MRTFB, POLM, HDHD5-AS1, RNU7-179P, ZNF488, STOX1, INSIG1-DT, LTBR, MIER2, ZFAND2A, FCHO2, HIP1, SH3RF3, USB1, POLR3B, SLC27A4, RPP38-DT, RBM6, LCA5L, ENSG00000256566,
ANAPC4, ENSG00000276362, AFF4, TFPT, OSTC, TMEM45A, FAM114A2, MIR3928, PRORP, CCDC91, H2AC21, LARP1, RPS10, PPIP5K2, RHOV, GUCD1, RPS23, ARL3, EMG1-1, GLRX3, SLC15A4, IRF1, MAD1L1, COMMD1, GPR158,
AP003555.1, KPNA3, PRKN, ENSG00000279605, TRIB1, PNLIPRP2, ENSG00000255104, USP27X, RPS2P6, APTR, ENSG00000206120, C11orf24, ENSG00000270024, AC019257.2, FDX1, PIERCE2, BUB1, ZSWIM4, PTPA, IL1RAP, PHF21A, GPANK1, DHODH, MT1X, RNPC3-DT,
AC004771.3, ENSG00000231154, ENSG00000281941, AL109811.4, NKIRAS2, ENSG00000253887, GET3, UQCC3, TYW1, AGAP1, AC084018.2, NEDD4, NSMF, ITSN1, CFAP43, FTL, P3H4, TEX38, AKR1D1, RBIS, GTF2IP12, FNBP1L, SNORD43, UNC5D, GOT2,
LOC101929536, LRRC41, SAMD4B, ENSG00000269403, ENSG00000224897, MELTF-AS1, TSPYL1, RBM14-RBM4, TOX-DT, GTF2F2, PNPLA4, LOC105274304, MARCHF6, NUP155, FSCN1, ELP5, CPEB3, LNCATV, RHOBTB1, SSU72-AS1, EFEMP1, LOC105371143, LOC124904154, SAP130, ENSG00000280603,
DCTN4, PFKFB4, ENSG00000225746, NRDC, TTC3, EIF2S2, CEP63, FBXW2, LEF1, TNC, ENSG00000250938, ENSG00000277427, COPS8, ZC3H12A, OLFML2B, AC025580.3, MTREX, ENSG00000145391, DRC8, ENSG00000184012, ENOPH1, CTH, ZNF592, LINC01972, STN1,
PSMC3, ENSG00000265342, WDR33, STX18-AS1, TZMP1, AKT3, NRM, NRG4, ENSG00000242073, ENSG00000250061, SOX13, ENSG00000232457, SLC25A35, NDE1, SQLE, MRPS2, SEPTIN9, ARL6, ENSG00000272869, EXOSC1, CPLANE2, RAB40B, AL358933.1, KCNJ8, ZNF589,
ERCC2, MGAT1, PPCDC, MIR100HG, FICD, ATP6V0D1-DT, ENSG00000196951, AL731571.1, NRXN2, ZNF408, NCK1-DT, CCNB1IP1, SLC71A1, RNF167, CDC42, ZNF107, SH3BP5, FZD5, SUPT5H, PNKP, TM2D3, PARD6B, CYP1A1, GTF2H1, ITK,
KLF1, ZNF226, RAD52, GLRA1, RCOR3, TMEM60, AC022613.2, PLA2G4C, MRPL2, WNK1, CFAP57, MYL5, MARCHF2, AL136131.3, DMKN, INO80B-WBP1, NKAP, PTP4A3, TTC8, ZNF397, PRPSAP1, LINC03100, TMEM105, ABCC8, STAU1,
NDUFV2P1, UBXN2B, MXD3, DPY30, MAPKBP1, SASS6, CEP44, ZMAT1, RBAK-RBAKDN, LOC101927018, RBM15-AS1, PRSS21, DMAC2L, ENSG00000250574, ZNF44, CES2, NUB1, RTL8A, NDST2, ENSG00000280040, BLZF1, SYCP2, FBXO25, CCDC33, MUS81,
FBXO5, KCTD18, AC243585.2, ALG14, CRYGN, TGFBRAP1, KRT8P12, USP14, CARM1, GPATCH4, TIAL1, BYSL, MEIS2, CDC14B, FANCA, FAM66B, ESRRA, ZNF680, CSAD, PUS10, ERLEC1, PDCL, WDR81, HNRNPDL, IRF2-DT,
KRT18P32, MYCBP2-AS1, PHF20, RPLP2, COL6A5, TEPSIN, TRAPPC2B, ENSG00000254002, THRB, SHANK2, SGTB, C17orf75, AL359258.2, VIPAS39, TCF4, SMPD2, ENSG00000268790, WDPCP, ZNF350, ENSG00000272192, ZNF678, ZDHHC21, AL645941.3, MIR5087, ENSG00000282827,
ENSG00000253133, SAMD13, AC025766.1, RARS2, BHLHE40-AS1, CBLL1, VCPKMT, TEX19, AP002433.1, HIF1A-AS3, HDDC3, NDRG1, AIRIM, RSC1A1, ENDOV, GPER1, DRAM1, COPZ1, EFCAB7, AC074044.1, ENSG00000277524, ENSG00000261431, SDR39U1, BCL6, MIR4634,
PDXK, ALDH1A1, MIR3678, SLC28A2-AS1, COA3, RNF31, RNA5SP18, LOC107985020, SYNGR2, USP38, ZDHHC4, ZNF514, FLOT1, RAB6B, NAF1, TAP2, MX1, RNF34, ZMYM2, PUDP, POLR3K, ENSG00000260493, P2RX4, INTS7, STIMATE,
LAD1, DNAJB5, S100A8, ENSG00000269110, ZNHIT2, TWNK, RRP7A, RUSF1, EIF5A2, EWSR1, ICAM5, SDR42E1, MROH8, GOLGA2, GABPB1, AK2, MAP3K8, MIR4754, ZNF426, MDM4, MIR22HG, LEMD2, SMARCC1, INSM2, GTF2E2,
PYM1, PACSIN3, APBB2, C5orf15, AL732314.6, LRRC8C, HR, RUBCN, USP13, RAN, YIPF2, NR2C2AP, C11orf68, ENSG00000260188, ZNF227, RNF214, CFH, GCAT, LCE1B, PRKAB1, ACCS, MRPL18, ITPRIPL2, MAP4K3, AL022334.2,
GARS1, TBCCD1, AC027644.3, SENP6, RNF38, LOC101928924, LINC02105, CHMP2A, DHFR, MOB4, AC116025.2, NEDD8-MDP1, TESK1, EXD1, ASPHD2, CENPA, JPH1, CASP8AP2, DCUN1D4, UQCC1, LINC02210, CPSF1, LZTS3, C1QL4, RBMS3,
HSPA5-DT, LZIC, SINHCAF, POPDC1, DNPH1, RNF7, OPALIN, AAK1, DBF4B, CEP95, HNRNPH1, DPH6-DT, PCDH1, TRAF6, ARL1, ITM2B, EPHB4, TIMM23, R3HDM1, MIR7-3, CFAP92, SIN3A, AP3S2, MAIP1, FAM227A,
LOC645967, TMEM183A, TH2LCRR, SEC13, SAFB2, ARMC6, APBB1IP, ZSWIM8, NR2F2, NDUFA6, CDHR2, ZNF830, LRRC63, RPL36AL, BLOC1S5-TXNDC5, P4HB, PPM1A, ACTR5, ZNF771, ASAP2, LINC00602, CUL5, TXN2, GLIPR2, ISLR2,
MYBPC2, SCRN3, UBE3B, ZNF182, ELOVL5, MAX-AS1, GPX1, CAST, IKZF3, PPP2R3A, AC127002.2, SLC67A1, CCND3, POU4F1, RFC2, CDR2-DT, CDNF, DMAP1, SEMA6C, STEAP3, FAM89B, RNF144B, RN7SL3, MIR7-3HG, C3orf80,
BCOR, ZBTB37, ENSG00000225984, MIR3124, MIR1972-1, POLR3G, TTC17, VEGFA, MAFF, THUMPD3, PIM1, ENSG00000227773, ENSG00000064489, DCK, PER1, ENSG00000231304, GART, LRIG2, C1QTNF2, SETD4, NXN, TOP2A, MEF2C, LINC02932, SECISBP2L,
LOC124904863, TUBGCP4, PNRC2, ELF2, IFT57, ENSG00000213630, ENSG00000278934, NUP93-DT, AC004156.1, KCNIP2, H1-4, ATR, CCDC124, ENSG00000258591, GTF2A2, TRIM39, LAMTOR1, CAPS2, MAP7D1, ENSG00000272677, NCKAP1, TMCO4, LOC105370921, LINC02577, PIGG,
SLC12A2-DT, POLR3E, ATP6AP1-DT, C16orf95-DT, COL24A1, AC087752.3, MLANA, FUOM, CFAP20DC, CCDC117, RNA5SP242, PDCL3, C19orf53, STXBP5L, AC091965.1, LPP, IER2, MIR3156-1, ENSG00000260081, JCADP1, CDC20-DT, CD81, ECSIT, DCAF17, NUDT13,
PEX12, DBR1, MAFG-AS1, GCH1, TENT2, NUP133, INSR, ENSG00000259424, CLTCL1, MAEA, CTPS2, LINC01572, TUSC2, SNRNP48, APELA, MIR210HG, UBXN6, RAB1B, CENPS-CORT, LARGE2, WARS1, AL359397.1, DROSHA, ATP2B4, NDRG2,
GNA12, C9orf78, POLR2C, PTPRM, ZFP36L2, CDCA4, NLRP14, DNAAF19, ORC5, SPPL2B, ZSWIM3, EPPK1, SNX16, SIK2, IRAG1, ACYP2, RPL34, CFAP96, SLC16A1, SPRED1, EFCAB6-DT, AL354919.2, MAGED2, ENSG00000243864, MPST,
CATSPER2P1, FRG1BP, AC134772.1, ENSG00000280177, GPATCH11, NAA16, LRRC1, TIMM13, ENSG00000273497, UXS1, TSNAXIP1, ENSG00000279673, RN7SL688P, AC002310.2, NME3, ZNF566, MAFG, CCNE1, H2BC12, FADD, SERPINB9, MRE11, ST3GAL4, ENSG00000279602, POMGNT1,
ADK, IL4R, GLUD1P2, CA5BP1, ATF7-NPFF, SMPD4BP, ANP32B, EPRS1, SLC30A10, COX17, NBEA, ENSG00000276784, ZSCAN29, RHOJ, UFM1, CFLAR, RAB35-AS1, POLD1, ZNF302, C10orf67, SLC36A1, FST, CCDC88C, AC006238.1, CLPTM1,
DDX3X, DDX49, RBM14, PPIH, EPB41L2, RPL35A, SRP54, ENSG00000272931, DTWD2, STT3A-AS1, ZNF394, E2F7, AMD1, ZNF569, ISG20L2, ENSG00000225173, ENSG00000224614, AC126323.6, NGDN, ABCB6, RELB, COX19, RTN3, ZNF34, TOE1
